GO term: rRNA (cytosine-N4-)-methyltransferase activity
Species: Sus scrofa
Database: Gene Ontology annotations
Description: Catalysis of the reaction: a cytidine in rRNA + S-adenosyl-L-methionine = an N(4)-methylcytidine in rRNA + H+ + S-adenosyl-L-homocysteine.
Identifier: GO:0071424
Parent terms: is a N-methyltransferase activity; is a rRNA (cytosine) methyltransferase activity
Aspect: molecular function
Evidence codes: IBA biological aspect of ancestor; IEA electronic annotation

Genes annotated directly (1):
- METTL15 (methyltransferase like 15): enables, IBA; IEA
